# GO0052723 inositol hexakisphosphate 1 kinase activity

Organism: Mus musculus
Source: miEAA, miRWalk GO mature

microRNAs (4):
mmu-miR-541-5p mmu-miR-425-5p mmu-miR-149-5p mmu-miR-181a-5p
